Cell type: Chromaffin cells, Intestine
Species: Homo sapiens
Database: ScType database
Tissue: Intestine

Expressed markers (15):
MLN, ONECUT3, ASIC5, PCSK1, CRYBA2, FEV, NKX2-2, PAX4, CCK, RP11-788H18.1, SSTR5, ARX, NEUROD1, KCNH6, SST
